Set: Miles-Carpenter X-Linked Mental Retardation Syndrome
Species: Homo sapiens
Database: Harmonizome dataset DisGeNET Gene-Disease Associations
Link: https://www.disgenet.org/browser/0/1/0/C1839735
Set type: disease
Association: gene-disease associations curated from genetic association studies
Measurement: genetic association by data aggregation from genome-wide association and other genetic association studies

Genes (20):
ASL, BACE1, CAT, CCKBR, CCL11, CXCL11, CXCL9, CYP2D6, FBXO42, IFNA6, IL4R, NOS1, NOS2, OPN1SW, PODXL, PVR, REM1, SOD2, TWIST1, ZC4H2
